PMC2719801__F2
Homo sapiens, Harmonizome dataset PFOCR Pathway Figure Associations 2024

Gene Expression in Skeletal Muscle Biopsies from People with Type 2 Diabetes and Relatives: Differential Regulation of Insulin Signaling Pathways (Pathway Figure Optical Character Recognition, )

Study: PMC2719801
Link: https://pfocr.wikipathways.org/figures/PMC2719801__F2.html
Set type: pathway
Association: protein-pathway associations extracted from figures in published literature
Measurement: association by literature curation

Genes (29):
PIK3CD PFKL MAPK12 MINK1 IKBKB RHEB MAPK8 VAMP2 SOCS3 SORBS1 LIPE EIF4E PTPN11 MAPK4 RAPGEF1 RAF1 IRS2 SRF PRKCQ PRKCA EHD1 PDPK1 CBLC PIK3R1 SLC2A4
GYS1 INSR PIK3CA MAP4K4
